Organism: Homo sapiens
Source: Human Phenotype Ontology gene annotations

Genes with this phenotype in their diseases (2):
- C1R (complement C1r): Ehlers-Danlos syndrome, periodontal type 1 (OMIM:130080)
- CTSC (cathepsin C): Haim-Munk syndrome (ORPHA:2342, occasional)

Phenotype: Alveolar bone loss around teeth
A decrease in the amount of alveolar bone around the root of a tooth.
Identifier: HP:0410027
Synonyms: Bone loss around teeth
Parent terms: is a Abnormal periodontium morphology
